Organism: Bos taurus
Source: Gene Ontology annotations
Aspect: cellular component
Evidence codes: IBA biological aspect of ancestor

Genes annotated directly (1):
- KIF18B (kinesin family member 18B): is active in, IBA

Further genes annotated to more specific terms (2):
- MISP
- MAPRE3 (microtubule associated protein RP/EB family member 3)

GO term: mitotic spindle astral microtubule
Any of the mitotic spindle microtubules that radiate in all directions from the spindle poles and are thought to contribute to the forces that separate the poles and position them in relation to the rest of the cell.
Identifier: GO:0061673
Parent terms: is a astral microtubule; part of mitotic spindle
Child terms with annotated genes: mitotic spindle astral microtubule end (2)
